# spinal cord dorsal/ventral patterning

Organism: Danio rerio
Source: Gene Ontology annotations
Aspect: biological process
Evidence codes: IGI genetic interaction; IMP mutant phenotype

The process that regulates the coordinated growth and differentiation that establishes the non-random dorsal-ventral spatial arrangement of the spinal cord.

Genes annotated directly (1):
- tcf7 (transcription factor 7): acts upstream of or within, IMP PMID:18062957

Shown not to apply (2):
- tcf7l1a (transcription factor 7 like 1a): acts upstream of or within, IGI with ZFIN:ZDB-MRPHLNO-070604-3, ZFIN:ZDB-MRPHLNO-080717-2 PMID:19176587
- tcf7l1b (transcription factor 7 like 1b): acts upstream of or within, IGI with ZFIN:ZDB-MRPHLNO-070604-3, ZFIN:ZDB-MRPHLNO-080717-2 PMID:19176587

Further genes annotated to more specific terms (7):
lhx4, prdm12b, gli1, lhx3, mib1, foxn4, evx1

Identifier: GO:0021513
Synonyms: spinal cord dorsal-ventral patterning; spinal cord dorsoventral patterning
Parent terms: is a dorsal/ventral pattern formation; part of spinal cord patterning
Child terms with annotated genes: ventral spinal cord interneuron fate commitment (7)
